microRNA set: FTH1
Species: Homo sapiens
Database: miEAA, miRTarBase mature

microRNAs (23):
hsa-miR-513c-3p, hsa-miR-551b-5p, hsa-miR-4496, hsa-miR-548ba, hsa-miR-1252-5p, hsa-miR-5579-5p, hsa-miR-6126, hsa-miR-941, hsa-miR-548m, hsa-miR-16-5p, hsa-miR-513a-3p, hsa-miR-651-3p, hsa-miR-6864-5p, hsa-miR-26b-5p, hsa-miR-6771-3p, hsa-miR-3133, hsa-miR-4511, hsa-miR-4790-3p, hsa-miR-570-5p, hsa-miR-17-5p, hsa-miR-3606-3p, hsa-miR-548ag, hsa-miR-548ai
